# cataract 43

Organism: Saccharomyces cerevisiae S288C
Source: Alliance of Genome Resources disease annotations
Evidence codes: IEA electronic annotation

A cataract that has material basis in heterozygous mutation in the UNC45B gene on chromosome 17q12.

Associated genes (1):
- SHE4 (She4p): implicated via orthology, IEA based on UNC45B (Hsa)

Identifier: DOID:0110259
Synonyms: CTRCT43
Parent terms: is a autosomal dominant disease; is a cataract
